Gene list: ectopic axon outgrowth WBPhenotype:0001237
Species: Caenorhabditis elegans
Database: WormEnrichr library Phenotypes WormBase 2018
Set type: genes associated with a phenotype

Genes (19):
unc-34, cwn-1, madd-2, unc-104, rac-3, sax-2, unc-13, egl-2, unc-75, cfz-2, rax-6, wsp-1, wve-1, hlh-8, unc-25, cwn-2, vang-1, rac-2, ref-1
